# ZNF462 (zinc finger protein 462)

Organism: Homo sapiens
Source: ChEA3 tissue library, endocrine glands
Content: genes co-expressed with the factor in samples of this tissue

Co-expressed genes (300):
GANC TULP4 DNAI4 RAD54L2 NPIPB4 TEX9 TTC17 TTC28 ZNF91 SRGAP1 LCOR UHRF2P1 CEP43 FLRT1 SSUH2 EML6 USP8 GRIN2A ZC3H6 CCDC122 MGA EPB41L4A MYOG RP11-252A24.2 ACOT11
ZC3H11D SBF2 STK33 SPEF2 KAT6A SNX18P3 ZYG11A CCDC180 CAPS2 RASGEF1B MYO9A GTF2H2C BACH2 ZNF611 SP100 SLFN12L FOXP1 MACC1 RP11-9J18.1 ANK3 RP11-680E19.1 NFATC3 ZNF26 AP000769.1 MARCHF6
BAZ2B EMP2 SMG1P1 UGT2B11 ANKRD20A19P DIS3L TNRC6B MARVELD2 TUBA3E PCDHGA10 HMGN2P28 ULK4 INTS3 INPP5B PUS7L ACSM6 PTEN SLC2A4 KCNJ15 RRN3P3 ZNF544 LRIG2 RP11-646I6.3 KAT7 SEPTIN14P19
TAF1 RP11-308D16.2 RCAN3 RP11-1023L17.1 DTWD1 HOOK3 RP11-124L9.2 ANKS1B RPGRIP1 PLD5 CCDC200 GPR83 RBFOX3 KLRK1 PLEKHA3 RP11-113I24.1 CCDC148 RRN3P1 ZNF808 ZNF676 B3GALT1 ASB3 ZIC1 ZNF736 ZBTB20
KSR2 HMGN2P38 RP11-550I24.3 SPATA4 UBTFL11 UBQLN3 LCLAT1 ZNF154 FPGT-TNNI3K RP11-43P5.1 SENP2 ATXN3 TPTE TTC7B MDM2 AK9 STOX2 STK31 TCL1B DMAC2L SENP7 TPM3P9 COG7 ANKRD36 CEP164P1
OR2A1 RP11-462B18.1 PRRG3 KIF27 AC000367.1 AVL9 DDX4 MYORG CARMIL1 NCOR1 AC002429.5 FAM124A TPTE2P1 FGF23 ADAM32 MYADML NCALD NEGR1 KYNU EEF1A1P31 DENND4A HLA-L FRK RP11-98L12.2 ATRX
SCYL3 CCDC150P1 PER2 ST8SIA1 SLITRK5 NOPCHAP1 CPAP UBE2Q2P2 SLC25A48 SCGB2A2 GMFB STXBP4 ZNF354C MOGAT3 RALGAPA1 C4BPB LYPD4 DPPA3 DDHD1 SYT14 ACSM2A AC073055.2 CTB-20D2.1 SUGT1P2 RP3-499B10.3
DNAH3 RP11-353N4.5 LRRTM2 FZD5 TMEM144 AKAP13 ATOSA AF011889.5 DNASE1 SINHCAFP3 OR2A14 RPL17P17 ERVW-1 RNF168 MYCBP2 MRLN SLC30A4 DPP6 HMGN1P14 RP11-451G4.2 AC006509.7 CDK12 ALMS1 ANKRD20A3P ADNP
SEPTIN12 IFT38 RP1-3E10.2 CNKSR2 DNAL1 NSD1 RP11-815J4.6 LRRC2 RBBP4P2 CARINH PAX5 FILIP1 RP13-33H18.1 VSIG10 ZNF471 CCDC144A HNRNPA1P54 MAST4 CYP2C19 USP6NL SENP5 TAOK1 H2AC1 RPS6KL1 APOOL
HNF4A RPL12P13 B4GALNT2 CACNA1D RCL1 PHACTR1 CC2D2B SUGT1 LONP2 HTR1DP1 ZNF550 ANKRD18A TEN1 MDM4 GXYLT2 BRWD1 TTC39B ZNF302 TMED11P ZNF383 POLR1HASP KHDRBS2 PDGFA DRC7 PAGE2B
ABCA13 SUSD5 NUDT3 GPATCH2L GAN ZDHHC15 HAPSTR1 CLDN11 RP11-312J18.5 PALS2 AC104058.1 RP11-20P5.2 ZNF208 H2BC1 ZMYND10 HEPACAM PDCD4 RP11-98J23.2 RP11-497H16.7 B3GAT2 CCDC125 CCDC170 NAALADL2 RP13-210D15.9 CFAP69
SLC35A3 ZSCAN5A ADAMTS4 IQCH CACNA1A EEF2K ARHGEF26 AKR1B15 SLC25A34 DCP1A ZNF605 CSPG4P12 LPAR4 KCNJ3 KNL1 HIF3A AC008686.1 DNAH7 FZD7 ZNF518A PDZK1 SP110 VENTXP6 RPL23AP70 NDUFA3P2
